Tarlov cysts
Homo sapiens, Enrichr library Rare Diseases AutoRIF ARCHS4 Predictions

Set type: genes associated with a disease
Resource: https://amp.pharm.mssm.edu/geneshot/

Genes (200):
A1CF, A2M, AADAC, ABCB11, ABCB4, ABCG8, ACMSD, ACOT12, ACOX2, ACSM2A, ACSM2B, ACSM5, ADH1A, ADH1B, ADH4, ADH6, AFM, AGT, AGXT, AGXT2, AKR1C4, AKR1C8, ALB, ALDH1L1, ALDH4A1,
AMBP, AMDHD1, ANG, ANGPTL3, AOX1, APCS, APOA5, APOC1, APOC2, APOC3, APOC4-APOC2, APOF, APOH, ARG1, ASGR2, ATRN, BAAT, BHMT2, C1S, C2, C3, C3P1, C4A, C4B, C4BPA,
C4B_2, C8A, C8B, C9, CERS2, CES1, CFB, CFH, CFHR1, CFHR2, CFHR3, CFHR4, CFHR5, CFI, CP, CPB2, CPN1, CPN2, CYP2A6, CYP2C19, CYP2C8, CYP2C9, CYP2D6, CYP2E1, CYP4A11,
CYP4A22, CYP8B1, DPYS, EHHADH, EPHX1, F11, F12, F13B, F2, F5, F7, F9, FCN2, FCN3, FETUB, FGA, FGB, FGG, FGL1, FMO3, FMO5, FTCD, G6PC1, GATM, GBP7,
GC, GJB1, GLUD1, GLYAT, GLYATL1, GNMT, GYS2, H6PD, HAO1, HAO2, HGD, HGFAC, HP, HPD, HPN, HPR, HPX, HRG, HSD17B6, IGFALS, INHBC, ITIH1, ITIH2, ITIH3, ITIH4,
KLKB1, KNG1, LPA, LRG1, MAOB, MASP2, MAT1A, MBL2, MST1, MTND4P20, NR1H4, OIT3, ORM1, ORM2, OTC, PAH, PC, PGLYRP2, PLG, PLGLB2, PON1, PROC, PRODH2, PROS1, RGN,
RP11-35N6.6, RP4-608O15.3, RP5-966M1.6, SAA2-SAA4, SAA4, SDS, SEC16B, SERPINA1, SERPINA10, SERPINA11, SERPINA3, SERPINA4, SERPINA7, SERPINC1, SERPIND1, SERPINF2, SHMT1, SLC10A1, SLC17A2, SLC22A1, SLC22A10, SLC22A7, SLC25A18, SLC25A47, SLC27A2,
SLC2A2, SLC38A3, SLC39A14, SLCO1B1, SLCO1B3, SPTBN1, STEAP3, SULT2A1, TAT, TDO2, TF, TFR2, TMPRSS6, TMT1A, UBR4, UGT1A1, UGT1A3, UGT1A4, UGT1A9, UGT2B10, UGT2B4, UGT2B7, UROC1, VNN1, VTN
